Organism: Homo sapiens
Source: miEAA, miRPathDB GO Biological process mature

microRNAs (1):
hsa-miR-223-3p

microRNA set: regulation of natural killer cell activation
